Organism: Drosophila melanogaster
Source: FlyEnrichr library GO Cellular Component 2018
Set type: genes annotated to a Gene Ontology cellular component

Genes (11):
- Arp10 (Actin-related protein 10)
- cpa (capping protein alpha)
- cpb (capping protein beta)
- DCTN1-p150 (Dynactin 1, p150 subunit)
- DCTN2-p50 (Dynactin 2, p50 subunit)
- DCTN3-p24 (Dynactin 3, p24 subunit)
- DCTN4-p62 (Dynactin 4, p62 subunit)
- DCTN5-p25 (Dynactin 5, p25 subunit)
- DCTN6-p27 (Dynactin 6, p27 subunit)
- Dred (Dctn1-related)
- Lis-1 (Lissencephaly-1)

Gene list: dynactin complex (GO:0005869)
